# CAAX-box protein maturation (GO:0080120)

Organism: Mus musculus
Source: miEAA, GO Annotations indirect mature

microRNAs (2):
- mmu-miR-17-5p
- mmu-miR-15a-5p
